mmu00983 Drug metabolism other enzymes
Mus musculus, miEAA, miRWalk Pathways mature

microRNAs (7):
- mmu-miR-149-5p
- mmu-miR-24-3p
- mmu-miR-124-3p
- mmu-miR-19b-3p
- mmu-miR-301b-3p
- mmu-miR-30e-5p
- mmu-miR-297a-5p
